Gene set: ZNF787 human tf ARCHS4 coexpression
Species: Homo sapiens
Database: Enrichr library ARCHS4 TFs Coexp
Set type: genes whose expression correlates most with the named gene across public RNA-seq samples
Resource: http://amp.pharm.mssm.edu/archs4

Genes (299):
INF2, OGFR, SLC4A2, SLC16A3, ARHGDIA, NELFB, SNRNP70, MGAT4B, IRAK1, RAB35, H1-10, TMEM250, NCLN, DVL1, PHC2, SF3A2, MBD3, PKN1, CPSF1, GMIP, RPL8, PPP4C, FLII, PPAN-P2RY11, SH3GL1,
RAB5C, ULK1, AP5B1, FBRSL1, TRIM28, AKT1S1, CTDNEP1, RPS2, SRF, MYBBP1A, CLUH, STK11, SPINDOC, RNPEPL1, POLRMT, RAVER1, YKT6, IRF2BP1, SENP3, SLC25A10, PRPF19, EEF2, SYMPK, RAB1B, ZNF598,
CAPN15, FZR1, SLC2A4RG, STRN4, GRK6, TRIP6, STXBP2, MARK2, ATP13A1, REPIN1, MBOAT7, EIF3B, MED25, RPL28, PES1, PCNX3, SH3BP5L, NUCB1, GRINA, RNF40, TOMM40, HNRNPUL1, SMG5, EIF3G, MAP2K2,
RPUSD1, APH1A, ARHGEF18, PTPN23, KHSRP, SBNO2, HDAC10, PSMD3, RALY, DCAF15, ZDHHC8, CSK, GAA, CLPTM1, PPP1R9B, ATG4D, UBE2S, ZYX, INPPL1, FBRS, MAPKAPK2, ALYREF, LRP10, ABHD17A, STUB1,
TCIRG1, TRAF7, STK40, NME2, FAM53B, GSK3A, DHX34, TGFB1, DUS1L, BAG6, GRAMD1A, ABCD1, CCDC71, INTS1, BCL3, LEMD2, DDX54, USF2, HNRNPAB, SELENOO, MAZ, PPP6R1, CLASRP, KDM5C, AXIN1,
DNAJC5, SF1, TRABD, RHOT2, CAPN1, MAFK, TMEM259, DNM2, RPS6KA4, ARFGAP1, CHERP, DLST, NACC1, PTBP1, RNF126, TMUB1, PPDPF, SH3BP1, MAP3K11, ZBTB7B, AKT1, RECQL4, FBXW5, NEURL4, EFHD2,
RAPGEF1, GAK, HNRNPL, SZRD1, KMT2B, SH2B1, HSF1, PPP1R14B, EGLN2, ELK1, FASTK, IMPDH1, CEBPB, UPF1, ZNF865, ANAPC2, PBX2, SLC38A10, CHMP4B, PNPLA6, TFE3, ZNF316, WDR81, RBM42, EHBP1L1,
FHOD1, MAN2B1, GTPBP6, TOR4A, SCRIB, SCYL1, U2AF2, MTA2, RXRA, EML3, HIRA, NDOR1, SNAPC4, MGAT1, DAZAP1, FURIN, EPN1, ZNF768, GNAI2, MRPL12, MID1IP1, VASP, RPS9, GNB2, NADK,
LASP1, AP1B1, TSPAN17, CLCN7, MOGS, KIAA2013, USP19, PRELID1, IPO4, CARM1, CSNK1G2, PPP1R12C, SDF4, PIM3, HDGF, REXO1, PRR12, ATAD3A, RFNG, PTPA, MKNK2, MYO9B, SBF1, EDC4, PTGES2,
RABL6, SPI1, CNOT3, CTDP1, VPS37C, FBXL19, XAB2, NOP53, CDC34, TWF2, ATXN7L3, SETD1A, RAB43, TAOK2, LRFN4, CAPNS1, ZNF282, PLEKHM2, PITPNM1, BAX, TSC22D4, TRMT61A, TELO2, LMNB2, LMF2,
PRRC2A, MAP7D1, DPP7, UBALD2, INO80E, GATAD2A, CTDSP1, CYBA, ZNF777, SEPTIN9, CORO1B, RRS1, ISOC2, CPTP, TYK2, BTBD2, MTA1, TKT, VARS1, AP5Z1, ZNF710, ERF, BAHD1, PRKCSH, DAPK3,
UBE2M, EMD, TPD52L2, ESRRA, SCAF1, TNIP1, LSM14B, SMARCD2, CDC37, NOP9, EEF1D, UBALD1, ATXN2L, GRK2, H2AX, PGAP6, CIC, BOP1, SLC52A2, PIEZO1, CENPB, SART1, ARAP1, WDTC1
